Gene set: GOBP_NEGATIVE_REGULATION_OF_ANTIGEN_PROCESSING_AND_PRESENTATION
Species: Homo sapiens
Database: MSigDB 2026.2.Hs, GO biological process
Description: negative regulation of antigen processing and presentation
Exact source: GO:0002578

Members (8):
CD68, FCGR2B, HFE, HLA-DOA, HLA-DOB, LILRB2, TAPBPL, THBS1
